Organism: Homo sapiens
Source: Rat Genome Database disease ontology annotations
Evidence codes: IAGP association of genotype and phenotype

Genes annotated directly (2):
- AMN (amnion associated transmembrane protein): IAGP from ClinVar PMID:12590260; IAGP from ClinVar PMID:17576681; IAGP from ClinVar PMID:22929189; 2 more
- CUBN (cubilin): IAGP from ClinVar; IAGP from ClinVar PMID:10080186; IAGP from ClinVar PMID:15024727; 9 more

Further genes annotated to more specific terms (2):
CBLIF, LOC126860871

Disease: Imerslund-Grasbeck Syndrome
Identifier: DOID:9006825
Synonyms: IGS
Parent terms: is a vitamin B12 deficiency; is a megaloblastic anemia; is a proteinuria; is a Malabsorption Syndromes
Child terms with annotated genes: Imerslund-Grasbeck Syndrome 1 (4); Imerslund-Grasbeck Syndrome 2 (1)
